Organism: Caenorhabditis elegans
Source: Gene Ontology annotations
Aspect: cellular component
Evidence codes: IDA direct assay; IEA electronic annotation

Genes annotated directly (4):
- arl-13 (ADP-ribosylation factor-like protein 13B): located in, IDA (part of AFD) PMID:25335890
- gcy-18 (Receptor-type guanylate cyclase gcy-18): located in, IDA (part of AFD) PMID:25335890
- gcy-8 (Receptor-type guanylate cyclase gcy-8): located in, IDA (part of AFD) PMID:27062922
- nrfl-1 (Na(+)/H(+) exchange regulatory cofactor-like protein nrfl-1): located in, IEA

GO term: microvillus membrane
The portion of the plasma membrane surrounding a microvillus.
Identifier: GO:0031528
Parent terms: is a cell projection membrane; part of microvillus
